Organism: Homo sapiens
Source: ChEA3 tissue library, muscle
Content: genes co-expressed with the factor in samples of this tissue

Co-expressed genes (300):
TAOK1, WRN, TMEM260, CSNK1G1, CSNK1A1, ZNF322, RAB11FIP2, ZMYM4, PTEN, SMAD5, USP3, ZNF525, SPOPL, ZNF518A, CTDSPL2, STK4, ATF2, ZFP90, ZNF761, FAM91A1, PPP4R2, ALG10, APPBP2, MOB1A, DNAJB14,
ZNF260, ROCK1, TASOR, IFT70B, AQR, LRRC58, EDRF1, KIF27, CASP8AP2, ERCC6L2, PPP4R3B, NSD3, ZNF417, BCLAF1, ZBTB1, PGGT1B, SLC30A5, G2E3, ZNF267, TMF1, ZNF845, PRIM2, SHQ1, ZNF718, ZNF512,
ZNF12, DPY19L4, ATM, UBXN7, ZBTB35, KRAS, GNB4, MIER3, KDM5A, RP11-113D6.10, RBM12B, HDX, ARID4B, SUZ12P1, CCDC88A, LCORL, SCAMP1, SP3, CFAP44, GAN, PARP8, SMARCAD1, MAN1A2, PDS5A, ZNF81,
SBF2, HAPSTR1, ZNF701, PTAR1, RO60, POLK, NOTCH2NLA, CSNK1G3, GTF2H2C, MFAP3, DMXL2, NSUN6, DMXL1, STX6, DCAF17, ZFP30, RELCH, SREK1, AC092835.2, MIB1, RP11-815J4.6, NOL10, PHACTR2, NBPF1, ZNF28,
ATP11B, RLIM, ZFYVE16, TTC3, PDS5B, PIK3C2A, IFT70A, FUT4, TRPM7, ZNF254, BBX, ZNF816, NUFIP2, ZBTB41, VIRMA, TRMT5, AKT3, PABPC5, TAS2R12P, GCC2, MINDY2, CDC14A, ATP7A, ZNF292, UBXN8,
CHRNB2, ZNF550, PBRM1, RP11-98J23.2, AKAP11, SMAD1, MAGI3, ZDHHC17, ZDHHC20, SMC6, KLRA1P, CDC42BPA, CEP152, DENND6A, TRIM33, ITCH, CNTLN, ACAP2, TPR, KLHL42, PIBF1, TBL1XR1, MON2, NSUN3, CEP162,
UHRF2, AC108938.5, TMEM161B, KATNBL1, DCP1A, NIN, POLI, FER, STXBP4, SRPK2, ALG1L2, LRRC37BP1, ZNF451, PDXDC2P, RNF217, CDK12, LEMD3, RAB22A, FRS2, MTERF1, NPHP3, PRICKLE2, TPTE2P5, PHLPP2, KCNJ13,
STAM2, HNRNPU, PCGF3, DMTF1, FNDC3A, SRBD1, RP11-15H20.8, CPLANE1, OBI1, ZNF148, ZZZ3, RRN3P2, VPS54, GOLM2, TCTN2, ZNF614, ULK4, WDR89, SRGAP2, PJA2, INHCAP, PHF20L1, PDZD8, ATR, IGSF5,
CHD9, CEP290, ITPRIPL2, PHF14, PIKFYVE, ACBD3, CERS6, PRKD3, C3orf38, ZNF345, PHIP, AGO2, ZNF841, SEC22B, BTBD7, TOPORS, LDHAL6B, LMO7DN, PRR14L, TASOR2, RNF2, GOLGB1, GNRHR, ZKSCAN1, GDAP2,
NF1, ZNF286A, SF3B1, ZNF544, DDX6, NBPF12, PNRC2, REST, BDP1, EVI5, MIS18BP1, ZNF624, BBOF1, ZNF140, SMARCA5, YTHDF3, WDFY3, NCBP3, CEP295, DHX57, AHI1, RP11-382A20.3, SHLD2, RLF, GABPA,
CTTNBP2NL, ZNF410, TMOD3, RP11-497H16.7, RP11-145E5.5, SUGT1, RP11-27I1.4, GLCE, CAND1, OTULIN, AC000095.12, NR2E3, CEP164P1, ANKRD36C, TBCEL, WASHC4, CMTR2, ZNF649, CEP120, ADAT1, RP11-453E17.3, CDYL2, PAXBP1, PALB2, ZNF644,
PHF3, MATN1, RP11-1415C14.4, CCNT2, PARGP1, ZBTB32, NPAT, ANKRD13C, APAF1, LIN7C, ZNF84, ZNF813, DYNC2H1, ZNF805, RP11-295P9.13, SOCS4, KIF2A, OR52H2P, SPICE1, BRWD3, RAB40A, N4BP2, SENP5, PTBP3, SUGT1P3

Transcription factor: CREB1 (cAMP responsive element binding protein 1)
